Gene list: Fatty Acids R-HSA-211935
Species: Homo sapiens
Database: Enrichr library Reactome 2022
Set type: genes taking part in a curated pathway
Resource: https://reactome.org/download-data

Genes (15):
CYP4F11, CYP4F3, CYP4F2, CYP4F8, CYP2A7, CYP2J2, CYP4F12, CYP4B1, CYP2B6, CYP4A22, LOC107987479, CYP4A11, CYP2F1, CYP4F22, CYP2A13
